GO term: mitochondrial translational elongation
Species: Mus musculus
Database: Gene Ontology annotations
Description: The successive addition of amino acid residues to a nascent polypeptide chain during protein biosynthesis in a mitochondrion.
Identifier: GO:0070125
Synonyms: mitochondrial translation elongation
Parent terms: is a translational elongation; part of mitochondrial translation
Child terms with annotated genes: rescue of stalled mitochondrial ribosome (3)
Aspect: biological process
Evidence codes: IBA biological aspect of ancestor; IEA electronic annotation; ISO sequence orthology; ISS sequence or structural similarity

Genes annotated directly (4):
- Mrpl44 (mitochondrial ribosomal protein L44): involved in, ISS; IBA; IEA; ISO
- Gfm1 (G elongation factor, mitochondrial 1): involved in, ISS; IBA; IEA; ISO
- Tufm (Tu translation elongation factor, mitochondrial): involved in, IBA
- Tsfm (Ts translation elongation factor, mitochondrial): involved in, ISS; IBA; IEA; ISO

Further genes annotated to more specific terms (3):
Mrpl58, Mtres1, Mtrfr
